# T cell, Thyroid

Organism: Homo sapiens
Source: CellMarker 2.0
Tissue: Thyroid
Condition: normal

Marker genes (3):
- CD3: experiment (PMID 23335182)
- CD4 (CD4 molecule): experiment (PMID 23335182)
- CD8A (CD8 subunit alpha): reported as CD8; experiment (PMID 23335182)

Cell Ontology: CL:0000084
Papers: The differences in T and B cell subsets in thyroid of children with Graves' disease and Hashimoto's thyroiditis. World journal of pediatrics : WJP 2013 (PMID 23335182)
